# PIGO

Organism: Homo sapiens
Source: Harmonizome dataset Pathway Commons Protein-Protein Interactions
Set type: interacting protein
Association: protein-protein associations from low-throughput or high-throughput protein-protein interaction data
Measurement: association by data aggregation

phosphatidylinositol glycan anchor biosynthesis, class O. This gene encodes a protein that is involved in glycosylphosphatidylinositol (GPI)-anchor biosynthesis. The GPI-anchor is a glycolipid which contains three mannose molecules in its core backbone. The GPI-anchor is found on many blood cells and serves to anchor proteins to the cell surface. This protein is involved in the transfer of ethanolaminephosphate (EtNP) to the third mannose in GPI. At least three alternatively spliced transcripts encoding two distinct isoforms have been found for this gene. [provided by RefSeq, Jan 2011] (NCBI Entrez Gene Database, 84720)

Genes (3):
- APP (amyloid beta precursor protein)
- PIGF (phosphatidylinositol glycan anchor biosynthesis class F)
- UBC (ubiquitin C)

Link: http://www.ncbi.nlm.nih.gov/gene/84720
